Organism: Mus musculus
Source: TargetScan Mouse
Method: predicted from conserved seed matches in 3' UTRs; 8mer sites are usually the strongest, then 7mer-m8 and 7mer-A1

Predicted targets whose best site is 7mer-1a (44):
3110021N24Rik, Bicra, Bltp1, Camk2n1, Cand1, Cnksr3, Cux1, Dennd4b, Dimt1, Entrep2, Fam168a, Golph3, Gprin3, Grik3, Hdac5, Irak1, Itgb1, Itgb8, Kcnk12, Klhl14, Kmt5b, Kras, Magi2, Mcmbp, Msantd2,
Nt5c2, Pax8, Phf8, Phlpp2, Pnpla8, Ppt1, Rab21, Rnf103, Rpgrip1, Sec62, Spats2l, Stk40, Stxbp1, Tmem184b, Tmem260, Triqk, Zfp219, Zfp618, Zmat2

Predicted targets whose best site is 7mer-m8 (59):
- Acsl1 (acyl-CoA synthetase long-chain family member 1)
- Aff3 (AF4/FMR2 family, member 3)
- Ankrd52 (ankyrin repeat domain 52)
- B430305J03Rik (RIKEN cDNA B430305J03 gene)
- Banf1 (BAF nuclear assembly factor 1)
- Bcap31 (B cell receptor associated protein 31)
- Braf (B-Raf proto-oncogene, serine/threonine kinase)
- Btaf1 (B-TFIID TATA-box binding protein associated factor 1)
- Cdon (cell adhesion associated, oncogene regulated)
- Celf2 (CUGBP, Elav-like family member 2)
- Cep85l (centrosomal protein 85-like)
- Cpeb2 (cytoplasmic polyadenylation element binding protein 2)
- Cps1 (carbamoyl-phosphate synthetase 1)
- Drp2 (dystrophin related protein 2)
- Eif3j1 (eukaryotic translation initiation factor 3, subunit J1)
- Etf1 (eukaryotic translation termination factor 1)
- Fam168b (family with sequence similarity 168, member B)
- Fam91a1 (family with sequence similarity 91, member A1)
- Foxp3 (forkhead box P3)
- Gabrb1 (gamma-aminobutyric acid type A receptor subunit beta 1)
- Gm12689 (predicted gene 12689)
- Gm9804 (predicted gene 9804)
- Idh2 (isocitrate dehydrogenase 2 (NADP+), mitochondrial)
- Ildr2 (immunoglobulin-like domain containing receptor 2)
- Itga9 (integrin alpha 9)
- Kat7 (K(lysine) acetyltransferase 7)
- Lrtm1 (leucine-rich repeats and transmembrane domains 1)
- Magix (MAGI family member, X-linked)
- Mat2a (methionine adenosyltransferase 2A)
- Meltf (melanotransferrin)
- Mms19 (MMS19 cytosolic iron-sulfur assembly component)
- Myl9 (myosin, light polypeptide 9, regulatory)
- Nipal4 (NIPA-like domain containing 4)
- Nudt2 (nudix hydrolase 2)
- Ormdl1 (ORM1-like 1 (S. cerevisiae))
- P2ry2 (purinergic receptor P2Y, G-protein coupled 2)
- Plxnc1 (plexin C1)
- Ppp1r12a (protein phosphatase 1, regulatory subunit 12A)
- Psd3 (pleckstrin and Sec7 domain containing 3)
- Rab3gap1 (RAB3 GTPase activating protein subunit 1)
- Ralgps1 (Ral GEF with PH domain and SH3 binding motif 1)
- Scamp1 (secretory carrier membrane protein 1)
- Slco3a1 (solute carrier organic anion transporter family, member 3a1)
- Smad6 (SMAD family member 6)
- Srsf2 (serine and arginine-rich splicing factor 2)
- Strbp (spermatid perinuclear RNA binding protein)
- Suds3 (suppressor of defective silencing 3 homolog (S. cerevisiae))
- Taf4b (TATA-box binding protein associated factor 4b)
- Timm23 (translocase of inner mitochondrial membrane 23)
- Tmem151b (transmembrane protein 151B)
- Tmem184a (transmembrane protein 184a)
- Ttbk1 (tau tubulin kinase 1)
- Ttc39c (tetratricopeptide repeat domain 39C)
- Tulp1 (TUB like protein 1)
- Usp31 (ubiquitin specific peptidase 31)
- Vsig10l (V-set and immunoglobulin domain containing 10 like)
- Wdr82 (WD repeat domain containing 82)
- Zbtb20 (zinc finger and BTB domain containing 20)
- Zfp462 (zinc finger protein 462)

Predicted targets whose best site is 8mer (111):
1600012H06Rik, 4930523C07Rik, Aak1, Acaca, Actr2, Adam22, Antxr1, Aox3, Apip, Atp2b3, Bard1, Brinp2, C130050O18Rik, C8a, Cd101, Cep41, Col17a1, Creb1, Cul5, Cyp2b19, Cyp2b9, Daam1, Ddx1, Dffa, Dusp1,
Dvl2, Elp4, Eme2, Enpp5, Etv5, Foxp2, Gbp11, Gnao1, Golm1, Gpx3, H6pd, Hdx, Hormad2, Hyal1, Klhl7, Lepr, Lin7c, Lmtk2, Lrrc14, Lrrc15, Lrrc28, Lrrc39, Lztr1, Mapk4, Mbnl1,
Mbtd1, Med13, Mrpl3, Mtx2, Myo1h, Nab1, Ndst1, Nme1-nme2, Nme2, Nol4l, Nrip1, Nsun5, Ntm, Odr4, Patz1, Pdcd7, Pik3ca, Poglut1, Ppp1r7, Ppp2r5e, Psme3ip1, Ptpn2, Rab27a, Rgs7, Rhoq,
Rims2, Rnpepl1, Serpine1, Shfl, Slc16a3, Slc25a43, Snx24, Specc1l, Spock2, Spry2, Sptan1, Srek1ip1, Sypl2, Tcf21, Tfdp2, Ticam2, Tph1, Tpsb2, Traf4, Trim44, Trp53i11, Tspan18, Ttc33, Ubash3b, Ucn2,
Usf3, Vezf1, Vgll4, Xcr1, Yars1, Zbtb5, Zc3h12b, Zdhhc9, Zfp397, Zfp474, Zmat5

microRNA family: miR-134-5p
